Set: TG(20:0/22:5(7Z,10Z,13Z,16Z,19Z)/22:5(4Z,7Z,10Z,13Z,16Z))
Species: Homo sapiens
Database: Harmonizome dataset HMDB Metabolites of Enzymes
Link: http://www.hmdb.ca/metabolites/HMDB46197
Set type: metabolite
Association: protein-metabolite associations by manual literature curation
Measurement: association by literature curation

Genes (34):
- APOA1 (apolipoprotein A1)
- APOA4 (apolipoprotein A4)
- APOA5 (apolipoprotein A5)
- APOB (apolipoprotein B)
- APOC3 (apolipoprotein C3)
- APOE (apolipoprotein E)
- CD36 (CD36 molecule (CD36 blood group))
- CEL (carboxyl ester lipase)
- CES1 (carboxylesterase 1)
- CETP (cholesteryl ester transfer protein)
- CPT1A (carnitine palmitoyltransferase 1A)
- CPT1B (carnitine palmitoyltransferase 1B)
- CPT2 (carnitine palmitoyltransferase 2)
- DGAT1 (diacylglycerol O-acyltransferase 1)
- DGAT2 (diacylglycerol O-acyltransferase 2)
- LIPA (lipase A, lysosomal acid type)
- LIPC (lipase C, hepatic type)
- LIPE (lipase E, hormone sensitive type)
- LIPF (lipase F, gastric type)
- LIPG (lipase G, endothelial type)
- LPL (lipoprotein lipase)
- MGLL (monoglyceride lipase)
- MOGAT1 (monoacylglycerol O-acyltransferase 1)
- MOGAT2 (monoacylglycerol O-acyltransferase 2)
- MOGAT3 (monoacylglycerol O-acyltransferase 3)
- MTTP (microsomal triglyceride transfer protein)
- P4HB (prolyl 4-hydroxylase subunit beta)
- PLB1 (phospholipase B1)
- PNLIP (pancreatic lipase)
- PNLIPRP1 (pancreatic lipase related protein 1)
- PNLIPRP2 (pancreatic lipase related protein 2 (gene/pseudogene))
- PNPLA3 (patatin like domain 3, 1-acylglycerol-3-phosphate O-acyltransferase)
- PNPLA4 (patatin like domain 4, phospholipase and triacylglycerol lipase)
- SLC27A1 (solute carrier family 27 member 1)
